Post-implantation epiblast, Uterus
Mus musculus, CellMarker 2.0

Papers: Metabolic control of DNA methylation in naive pluripotent cells. Nature genetics 2021 (PMID 33526924)
Tissue: Uterus
Condition: normal

Marker genes (2):
- Otx2 (orthodenticle homeobox 2): experiment (PMID 33526924)
- Utf1 (undifferentiated embryonic cell transcription factor 1): experiment (PMID 33526924)
